# GO0051428 peptide hormone receptor binding

Organism: Homo sapiens
Source: miEAA, miRWalk GO mature

microRNAs (17):
- hsa-miR-124-3p
- hsa-miR-128-3p
- hsa-miR-130b-5p
- hsa-miR-135a-5p
- hsa-miR-16-5p
- hsa-miR-181a-5p
- hsa-miR-183-5p
- hsa-miR-193b-3p
- hsa-miR-195-5p
- hsa-miR-218-5p
- hsa-miR-23a-3p
- hsa-miR-320a-3p
- hsa-miR-335-5p
- hsa-miR-33a-5p
- hsa-miR-375-3p
- hsa-miR-489-3p
- hsa-miR-93-3p
